# vacuole-isolation membrane contact site

Organism: Saccharomyces cerevisiae S288C
Source: Gene Ontology annotations
Aspect: cellular component
Evidence codes: IDA direct assay

An organelle membrane contact site formed at the junction of the vacuolar membrane and the isolation membrane or phagophore in response to starvation or other stresses, leading to the formation of the autophagosome.

Genes annotated directly (9):
- ATG13 (serine/threonine protein kinase regulatory subunit ATG13): located in, IDA PMID:23549786
- ATG17 (protein kinase regulatory subunit ATG17): located in, IDA PMID:23549786
- ATG5 (Atg5p): located in, IDA PMID:23549786
- ATG16 (Atg16p): located in, IDA PMID:23549786
- ATG8 (ubiquitin-like protein ATG8): located in, IDA PMID:23549786
- VPS15 (ubiquitin-binding serine/threonine protein kinase VPS15): located in, IDA PMID:23549786
- ATG1 (serine/threonine protein kinase ATG1): located in, IDA PMID:23549786
- VPS30 (beclin 1): located in, IDA PMID:23549786
- ATG14 (Atg14p): located in, IDA PMID:23549786

Identifier: GO:0120095
Synonyms: vacuole-IM contact site; vacuole-phagophore contact site
Parent terms: is a organelle membrane contact site
